Organism: Gallus gallus
Source: miEAA, miRBase Seed family mature

microRNAs (1):
gga-miR-6675-3p

microRNA set: CUCUGGA
